Organism: Homo sapiens
Source: Harmonizome dataset DISEASES Text-mining Gene-Disease Association Evidence Scores
Set type: disease
Association: gene-disease associations from automated text-mining of biomedical literature
Measurement: association by text-mining

Genes (44):
SHE, LTF, CMA1, PKD2L1, DOCK8, DCXR, GJB6, CCL15, RNASE3, CD4, LYZ, CCL13, FPR1, EDA, CHD7, BTD, TSPO, CD79A, TIMP2, DSG3, PNMA2, ICAM1, PLA2G2A, FYN, CTSG,
IL6R, COL7A1, IL4, CYP2B6, NELFCD, CD55, COL17A1, CXCL8, PTPRC, MMP8, CXCL9, CYP2E1, TF, CSF2, C5AR1, LCK, GAPDH, IL2RA, NR3C1

Set: blepharoconjunctivitis
A blepharitis that is characterized by the dual combination of conjunctivitis with blepharitis. (Human Disease Ontology, DOID_2456)
